Phenotype: Mitochondrial myopathy
Species: Homo sapiens
Database: Human Phenotype Ontology gene annotations
Description: A type of myopathy associated with mitochondrial disease and characterized by findings on biopsy such as ragged red muscle fibers.
Identifier: HP:0003737
Parent terms: is a Muscle abnormality related to mitochondrial dysfunction
Child terms with annotated genes: Lethal infantile mitochondrial myopathy (1)

Genes with this phenotype in their diseases (69):
- MT-CO1 (mitochondrially encoded cytochrome c oxidase I): MELAS syndrome (OMIM:540000)
- NDUFA1 (NADH:ubiquinone oxidoreductase subunit A1): Isolated complex I deficiency (ORPHA:2609, very frequent)
- TK2 (thymidine kinase 2): Autosomal recessive progressive external ophthalmoplegia (ORPHA:254886, frequent); autosomal recessive progressive external ophthalmoplegia with mitochondrial DNA deletions 3 (OMIM:617069, 2/2)
- TIMMDC1 (translocase of inner mitochondrial membrane domain containing 1): Isolated complex I deficiency (ORPHA:2609, very frequent)
- RRM2B (ribonucleotide reductase regulatory TP53 inducible subunit M2B): Autosomal dominant progressive external ophthalmoplegia (ORPHA:254892, frequent)
- POLG2 (DNA polymerase gamma 2, accessory subunit): Autosomal dominant progressive external ophthalmoplegia (ORPHA:254892, frequent)
- NDUFAF8 (NADH:ubiquinone oxidoreductase complex assembly factor 8): Isolated complex I deficiency (ORPHA:2609, very frequent)
- MT-CYB (mitochondrially encoded cytochrome b): MELAS syndrome (OMIM:540000)
- NDUFB10 (NADH:ubiquinone oxidoreductase subunit B10): Isolated complex I deficiency (ORPHA:2609, very frequent)
- OPA1 (OPA1 mitochondrial dynamin like GTPase): Autosomal dominant optic atrophy plus syndrome (ORPHA:1215, frequent)
- CAV3 (caveolin 3): isolated elevated serum creatine phosphokinase levels (OMIM:123320)
- MT-TK (mitochondrially encoded tRNA lysine): MELAS syndrome (OMIM:540000); Mitochondrial DNA-associated Leigh syndrome (ORPHA:255210, occasional)
- TYMP (thymidine phosphorylase): mitochondrial DNA depletion syndrome 1 (OMIM:603041)
- MT-ND5 (mitochondrially encoded NADH dehydrogenase 5): MELAS syndrome (OMIM:540000); Mitochondrial DNA-associated Leigh syndrome (ORPHA:255210, occasional)
- NDUFS6 (NADH:ubiquinone oxidoreductase subunit S6): Isolated complex I deficiency (ORPHA:2609, very frequent)
- NDUFB3 (NADH:ubiquinone oxidoreductase subunit B3): Isolated complex I deficiency (ORPHA:2609, very frequent)
- YARS2 (tyrosyl-tRNA synthetase 2): Mitochondrial myopathy and sideroblastic anemia (ORPHA:2598, very frequent)
- NUBPL (NUBP iron-sulfur cluster assembly factor, mitochondrial): Isolated complex I deficiency (ORPHA:2609, very frequent)
- FDX2 (ferredoxin 2): mitochondrial myopathy, episodic, with optic atrophy and reversible leukoencephalopathy (OMIM:251900)
- DNA2 (DNA replication helicase/nuclease 2): DNA2-related mitochondrial DNA deletion syndrome (ORPHA:352470, frequent)
- MT-TV (mitochondrially encoded tRNA valine): MELAS syndrome (OMIM:540000); Mitochondrial DNA-associated Leigh syndrome (ORPHA:255210, occasional)
- MT-TH (mitochondrially encoded tRNA histidine): MELAS syndrome (OMIM:540000)
- NDUFV1 (NADH:ubiquinone oxidoreductase core subunit V1): Isolated complex I deficiency (ORPHA:2609, very frequent)
- NDUFS2 (NADH:ubiquinone oxidoreductase core subunit S2): Isolated complex I deficiency (ORPHA:2609, very frequent)
- NDUFS8 (NADH:ubiquinone oxidoreductase core subunit S8): Isolated complex I deficiency (ORPHA:2609, very frequent)
- MT-ND1 (mitochondrially encoded NADH dehydrogenase 1): MELAS syndrome (OMIM:540000); Isolated complex I deficiency (ORPHA:2609, very frequent); Mitochondrial DNA-associated Leigh syndrome (ORPHA:255210, occasional)
- MT-TS2 (mitochondrially encoded tRNA serine 2 (AGU/C)): MELAS syndrome (OMIM:540000)
- NDUFS1 (NADH:ubiquinone oxidoreductase core subunit S1): Isolated complex I deficiency (ORPHA:2609, very frequent)
- MSTO1 (misato mitochondrial distribution and morphology regulator 1): Mitochondrial myopathy-cerebellar ataxia-pigmentary retinopathy syndrome (ORPHA:502423, frequent)
- RFC4 (replication factor C subunit 4): Morimoto-Ryu-Malicdan neuromuscular syndrome (OMIM:621010, 1/1)
- MT-ND3 (mitochondrially encoded NADH dehydrogenase 3): Isolated complex I deficiency (ORPHA:2609, very frequent); Mitochondrial DNA-associated Leigh syndrome (ORPHA:255210, occasional)
- MT-TL2 (mitochondrially encoded tRNA leucine 2 (CUN)): MELAS syndrome (OMIM:540000)
- MT-CO2 (mitochondrially encoded cytochrome c oxidase II): MELAS syndrome (OMIM:540000)
- TMEM126B (transmembrane protein 126B): Isolated complex I deficiency (ORPHA:2609, very frequent)
- NDUFB9 (NADH:ubiquinone oxidoreductase subunit B9): Isolated complex I deficiency (ORPHA:2609, very frequent)
- NDUFA9 (NADH:ubiquinone oxidoreductase subunit A9): Isolated complex I deficiency (ORPHA:2609, very frequent)
- NDUFAF5 (NADH:ubiquinone oxidoreductase complex assembly factor 5): Isolated complex I deficiency (ORPHA:2609, very frequent)
- AGK (acylglycerol kinase): Sengers syndrome (OMIM:212350)
- ISCU (iron-sulfur cluster assembly enzyme): hereditary myopathy with lactic acidosis due to ISCU deficiency (OMIM:255125)
- NDUFAF1 (NADH:ubiquinone oxidoreductase complex assembly factor 1): Isolated complex I deficiency (ORPHA:2609, very frequent)
- POLG (DNA polymerase gamma, catalytic subunit): Autosomal dominant progressive external ophthalmoplegia (ORPHA:254892, frequent); mitochondrial DNA depletion syndrome 1 (OMIM:603041); progressive external ophthalmoplegia with mitochondrial DNA deletions, autosomal recessive 1 (OMIM:258450); 2 more
- NDUFAF2 (NADH:ubiquinone oxidoreductase complex assembly factor 2): Isolated complex I deficiency (ORPHA:2609, very frequent)
- MT-ND2 (mitochondrially encoded NADH dehydrogenase 2): Isolated complex I deficiency (ORPHA:2609, very frequent); Mitochondrial DNA-associated Leigh syndrome (ORPHA:255210, occasional)
- NDUFA6 (NADH:ubiquinone oxidoreductase subunit A6): Isolated complex I deficiency (ORPHA:2609, very frequent)
- NDUFS3 (NADH:ubiquinone oxidoreductase core subunit S3): Isolated complex I deficiency (ORPHA:2609, very frequent)
- MT-TQ (mitochondrially encoded tRNA glutamine): MELAS syndrome (OMIM:540000)
- MT-TL1 (mitochondrially encoded tRNA leucine 1 (UUA/G)): MELAS syndrome (OMIM:540000); Mitochondrial DNA-associated Leigh syndrome (ORPHA:255210, occasional)
- PNPLA8 (patatin like domain 8, phospholipase A2): mitochondrial myopathy-lactic acidosis-deafness syndrome (OMIM:251950)
- PUS1 (pseudouridine synthase 1): Mitochondrial myopathy and sideroblastic anemia (ORPHA:2598, very frequent)
- NDUFB11 (NADH:ubiquinone oxidoreductase subunit B11): Isolated complex I deficiency (ORPHA:2609, very frequent)
- MT-ND6 (mitochondrially encoded NADH dehydrogenase 6): MELAS syndrome (OMIM:540000); Mitochondrial DNA-associated Leigh syndrome (ORPHA:255210, occasional)
- MT-CO3 (mitochondrially encoded cytochrome c oxidase III): MELAS syndrome (OMIM:540000)
- NDUFS4 (NADH:ubiquinone oxidoreductase subunit S4): Isolated complex I deficiency (ORPHA:2609, very frequent)
- FOXRED1 (FAD dependent oxidoreductase domain containing 1): Isolated complex I deficiency (ORPHA:2609, very frequent)
- MT-TW (mitochondrially encoded tRNA tryptophan): MELAS syndrome (OMIM:540000); Mitochondrial DNA-associated Leigh syndrome (ORPHA:255210, occasional)
- MT-ND4 (mitochondrially encoded NADH dehydrogenase 4): Mitochondrial DNA-associated Leigh syndrome (ORPHA:255210, occasional)
- TWNK (twinkle mtDNA helicase): Autosomal dominant progressive external ophthalmoplegia (ORPHA:254892, frequent)
- MT-TS1 (mitochondrially encoded tRNA serine 1 (UCN)): MELAS syndrome (OMIM:540000)
- NDUFAF3 (NADH:ubiquinone oxidoreductase complex assembly factor 3): Isolated complex I deficiency (ORPHA:2609, very frequent)
- NDUFV2 (NADH:ubiquinone oxidoreductase core subunit V2): Isolated complex I deficiency (ORPHA:2609, very frequent)
- NDUFA11 (NADH:ubiquinone oxidoreductase subunit A11): Isolated complex I deficiency (ORPHA:2609, very frequent)
- SLC25A4 (solute carrier family 25 member 4): Autosomal dominant progressive external ophthalmoplegia (ORPHA:254892, frequent)
- MT-ATP6 (mitochondrially encoded ATP synthase 6): NARP syndrome (OMIM:551500); Mitochondrial DNA-associated Leigh syndrome (ORPHA:255210, occasional)
- NDUFAF4 (NADH:ubiquinone oxidoreductase complex assembly factor 4): Isolated complex I deficiency (ORPHA:2609, very frequent)
- NDUFS7 (NADH:ubiquinone oxidoreductase core subunit S7): Isolated complex I deficiency (ORPHA:2609, very frequent)
- RRM1 (ribonucleotide reductase catalytic subunit M1): Autosomal recessive progressive external ophthalmoplegia (ORPHA:254886, frequent)
- TOP3A (DNA topoisomerase III alpha): Autosomal recessive progressive external ophthalmoplegia (ORPHA:254886, frequent)
- MT-TF (mitochondrially encoded tRNA phenylalanine): MELAS syndrome (OMIM:540000)
- MT-TC (mitochondrially encoded tRNA cysteine): MELAS syndrome (OMIM:540000)

Further genes annotated to more specific terms (1):
MT-TT
